# D-ribitol-5-phosphate cytidylyltransferase activity

Organism: Gallus gallus
Source: Gene Ontology annotations
Aspect: molecular function
Evidence codes: IBA biological aspect of ancestor; IEA electronic annotation

Catalysis of the reaction: D-ribitol 5-phosphate + CTP = CDP-ribitol + diphosphate.

Genes annotated directly (1):
- ISPD (isoprenoid synthase domain containing): enables, IEA; IBA

Identifier: GO:0047349
Synonyms: CTP:D-ribitol-5-phosphate cytidylyltransferase activity
Parent terms: is a cytidylyltransferase activity
